Relations of Homo sapiens COX6A2 in curated interaction databases, through Pathway Commons

COX6A2 interacts with APP (BioGRID) [PMID 21832049]; COA3 (IntAct) [PMID 23260140]; COL6A2 (IntAct/BioGRID) [PMID 21988832]; COX4I1 (IntAct) [PMID 23260140]; COX5A (IntAct) [PMID 23260140]; COX6C (IntAct) [PMID 23260140]; MRPL12 (IntAct/BioGRID) [PMID 21988832]; MT-CO1 (IntAct) [PMID 23260140]; NDUFA9 (IntAct) [PMID 23260140]; POT1 (IntAct/BioGRID) [PMID 21988832]; SNX21 (IntAct/BioGRID) [PMID 21988832].